Organism: Danio rerio
Source: Alliance of Genome Resources disease annotations
Evidence codes: IEA electronic annotation

Associated genes (2):
- kcnc1a (potassium voltage-gated channel subfamily C member 1a): implicated via orthology, IEA based on KCNC1 (Hsa), Kcnc1 (Mmu)
- kcnc1b (potassium voltage-gated channel subfamily C member 1b): implicated via orthology, IEA based on KCNC1 (Hsa), Kcnc1 (Mmu)

Disease: progressive myoclonus epilepsy 7
A progressive myoclonus epilepsy characterized by onset of severe progressive myoclonus and infrequent tonic-clonic seizures in the first or second decades of life that has material basis in heterozygous mutation in the KCNC1 gene on chromosome 11p15.1.
Identifier: DOID:0111447
Synonyms: EPM7; KCNC1-related condition; KCNC1-RELATED DISORDER; MEAK; myoclonus epilepsy and ataxia due to potassium channel mutation; PME type 7
Parent terms: is a autosomal dominant disease; is a progressive myoclonus epilepsy
